Organism: Homo sapiens
Source: Enrichr library PFOCR Pathways 2023
Set type: genes read from a pathway figure of a published paper
Resource: https://pfocr.wikipathways.org/

Genes (15):
BUB3, CDK2, CDK4, CDK6, CDK7, DBF4, E2F1, E2F4, ORC2, ORC3, RAD21, SMAD2, SMAD3, SMAD4, SMC3

Gene list: PMC4511561 F5
Study: PMC4511561
